# RFX6 (regulatory factor X6)

Organism: Homo sapiens
Source: ChEA3 tissue library, skin
Content: genes co-expressed with the factor in samples of this tissue

Co-expressed genes (300):
OR52A5, OR5H7P, HTR3D, OR5D16, PSKH2, OR2AK2, OR5M11, KIR3DS1, TRAJ48, NUP210P1, AC084121.17, OR10H5, OR5A1, KRTAP21-2, ODF4, WFDC10B, UGT2B10, TRIML1, AL591704.7, CETN1, POM121L2, AMBN, BTNL2, OR5A2, RP11-807E13.2,
AL162151.3, MRGPRX3, TRAV17, S100A12, CCL4, KIR2DP1, IFI27, RPL31P57, CABP2, SAA1, IQCF5, AL590763.16, OR5B3, UPK2, OR10G1P, TEX55, SAA2, GPRC6A, PAGE1, MRGPRX4, CCR3, RP11-281O15.5, TRIM42, TMEM247, OR4E2,
C3orf22, S100A8, ADAM21P1, OR4K5, HMGCLL1, OR10G2, PI3, OR2F1, OR4A4P, SAA2-SAA4, CIB4, AC005229.7, PRR23B, OR5L1, DHRS1, FAM47B, RP11-133N21.12, PRR15L, SVOPL, RP11-1053O12.1, GKN1, COXFA4L3, OR52K3P, RP4-613B23.5, CARD17P,
SPRR2C, MAGEB5, OR5M8, CRP, OR4D2, OR52E8, TAS2R41, SAA4, FAM25C, DHRS9, OR4C48P, OR5F2P, OR4K15, BPIFB3, ADAM30, VNN3P, OR6J1, OR4L1, VGLL1, WFDC10A, C5orf52, RP11-411B6.6, OR2T2, GAST, PDZK1IP1,
OR7E62P, OR2J1, OR51V1, HTR4, CST9, OR51G1, VN1R5, CYP2J2, OR5V1, KIR2DS5, TRAJ35, OR52R1, VN1R10P, VAMP8, OR7G3, CDA, OR4N2, OR2AP1, SPOCK3, OR4C16, OR4A12P, COX6B1, RP4-742C19.12, RP11-402P6.13, RP11-296A16.1,
RP1-186E20.1, FSCB, RP11-281H11.2, SIRPB2, VWC2L, OR6C68, GPHB5, CCL4L2, FIGLA, CCT8L2, GU182351.6, ROMO1, GPR21, SLC6A18, OR2T6, IL19, FSHB, RP11-182E14.1, AHSG, RPS7P2, KCNH4, COX14, GLOD5, MYBPHL, H2BW1,
UGT2B27P, BTNL3, CXorf49, CXorf49B, ZFP57, GLT6D1, ADIG, FCRL4, UBL5, NDUFA3, OR8U3, SLC17A6, TRIM43, OR8A1, ALLC, OR5M2P, AC068042.1, PAX2, GUCY2GP, OR4H12P, SERPINA7, RP11-776A13.2, DCAF8L2, UQCC2, BOD1P2,
AC096579.13, HCRTR2, SLC9B1P4, APOBEC3A, RPL7AP66, KRTAP25-1, ELL3, SNRPF, OR5AC1, RP11-503I22.2, PSME1, OR7E108P, CTD-2501O3.2, OR4D9, ORM2, OR5AC4P, RP11-157E21.2, VN1R6P, RBMXL2, TEKTL1, GNAT3, OR51T1, RPL12P50, TM4SF5, OR6C73P,
UBE2L6, OR7E91P, OR4A2P, RP11-698E18.1, ELOB, LCE3C, SSMEM1, OR5D13, OR6N2, OR10G7, SERPINA2, AC005178.1, MTND1P5, DEFB113, IGHVIII-20-2, CLUHP8, HMGB3P13, MTND5P4, RP11-955H22.4, SNAPC5P1, ADAM24P, MTNR1B, SIGLEC21P, RP11-109E12.4, CICP18,
UQCR10, RP11-640A1.4, HLA-S, CHMP1AP1, RP11-575N15.1, AP000567.27, RP11-118M12.2, GOLT1A, OR51A9P, CTSC, AC006390.4, RP11-505P4.5, RP11-44N17.2, CTD-2027G2.1, RP11-524L6.4, PGLYRP4, SLAMF9, XXBAC-BPG181B23.6, RNASE12, MTND5P8, RP11-539D10.2, RP5-1012F16.2, FTH1P27, OR2B8, RESP18,
RP11-690C23.5, SMIM26, AC103564.6, UQCRBP3, RP13-395E19.4, RP11-495P10.4, OAS1, DELEC1, DUX4L33, WIZP1, DUX4L17, OR10J3, AC124944.4, CYP11B1, RP11-179D22.1, POLR3K, NEUROD4, EIF4BP4, OR1G1, PHACTR3, C11orf52, GAD2, RP11-536C10.19, SPATA31D2P, RP11-242C24.3,
OR10R2, MARK2P13, SLPI, UBL5P3, NDUFB4, NLRP7, OR2T11, TDRD1, OR5H4P, OR7A1P, OR52I1, OR9I3P, DDX39BP2, CEACAM16, DKKL1P1, PLAAT2, OR4K1, TRMT112P7, FAM27E2, TPRX2, RP11-1079J22.1, UROC1, ENO1P2, CFTRP3, RP1-139D8.6
